Organism: Escherichia coli K-12
Source: Gene Ontology annotations
Aspect: molecular function
Evidence codes: EXP inferred from experiment; IDA direct assay; IEA electronic annotation

Genes annotated directly (2):
- rutE (putative malonic semialdehyde reductase): enables, EXP PMID:20400551; IEA
- ydfG (3-hydroxy acid dehydrogenase YdfG): enables, IDA PMID:12535615; IEA

GO term: 3-hydroxypropionate dehydrogenase (NADP+) activity
Catalysis of the reaction: 3-hydroxypropanoate + NADP+ = 3-oxopropanoate + H+ + NADPH.
Identifier: GO:0035527
Synonyms: 3-hydroxypropanoate dehydrogenase (NADP+) activity
Parent terms: is a oxidoreductase activity, acting on the CH-OH group of donors, NAD or NADP as acceptor
